GO Molecular Function Annotations 2015
Organism: Homo sapiens
Source: Harmonizome

## adenine transmembrane transporter activity
Catalysis of the transfer of adenine, 6-aminopurine, from one side of a membrane to the other. (Gene Ontology, GO_0015207)
Genes: SLC25A4, SLC25A5

## very-low-density lipoprotein particle binding
Interacting selectively and non-covalently with a very-low-density lipoprotein particle, a triglyceride-rich lipoprotein particle that is typically composed of APOB100, APOE and APOCs and has a density of about 1.006 g/ml and a diameter of between 20-80 nm. (Gene Ontology, GO_0034189)
Genes: PCSK9, VLDLR

## taurine transmembrane transporter activity
Catalysis of the transfer of taurine from one side of the membrane to the other. Taurine (2-aminoethanesulfonic acid) is a sulphur-containing amino acid derivative which is important in the metabolism of fats. (Gene Ontology, GO_0005368)
Genes: SLC6A6

## telomeric rna binding
Interacting selectively and non-covalently with the telomerase RNA template or to RNA complementary to it. (Gene Ontology, GO_0070034)
Genes: PINX1, TERT

## phosphorylase kinase activity
Catalysis of the reaction: 4 ATP + 2 phosphorylase b = 4 ADP + phosphorylase a. (Gene Ontology, GO_0004689)
Genes: PHKA1, PHKA2, PHKB, PHKG1, PHKG2

## peroxisome matrix targeting signal-2 binding
Interacting selectively and non-covalently with a type 2 peroxisome targeting signal, a nonapeptide with a broad consensus sequence of (R/K)-(L/V/I)-(XXXXX)-(H/Q)-(L/A/F). (Gene Ontology, GO_0005053)
Genes: PEX7

## butyryl-coa dehydrogenase activity
Catalysis of the reaction: butanoyl-CoA + electron-transfer flavoprotein = 2-butenoyl-CoA + reduced electron-transfer flavoprotein. (Gene Ontology, GO_0004085)
Genes: ACADS

## cullin family protein binding
Interacting selectively and non-covalently with any member of the cullin family, hydrophobic proteins that act as scaffolds for ubiquitin ligases (E3). (Gene Ontology, GO_0097602)
Genes: ANAPC11, CCDC22, PRKN, RBX1, RNF7

## high-density lipoprotein particle receptor binding
Interacting selectively and non-covalently with a high-density lipoprotein receptor. (Gene Ontology, GO_0070653)
Genes: APOA1, APOA2, APOC3

## serine racemase activity
Catalysis of the synthesis of free D-serine from L-serine. (Gene Ontology, GO_0030378)
Genes: SRR

## dna-dependent protein kinase activity
Catalysis of the reaction: ATP + a protein = ADP + a phosphoprotein. This reaction requires the presence of DNA. (Gene Ontology, GO_0004677)
Genes: ATM, HMGA2, PRKDC, ATP23

## glycerone kinase activity
Catalysis of the reaction: ATP + glycerone = ADP + glycerone phosphate + 2 H(+). (Gene Ontology, GO_0004371)
Genes: TKFC

## polynucleotide phosphatase activity
Catalysis of the reaction: phosphopolynucleotide + H2O = polynucleotide + phosphate. (Gene Ontology, GO_0098518)
Genes: DUSP11, PNKP, RNGTT

## phosphoglycerate kinase activity
Catalysis of the reaction: 3-phospho-D-glycerate + ATP = 3-phospho-D-glyceroyl phosphate + ADP + H(+). (Gene Ontology, GO_0004618)
Genes: PGK1, PGK2

## adenylate cyclase regulator activity
Modulates the activity of the enzyme that catalyzes the reaction: ATP = 3',5'-cyclic AMP + diphosphate. (Gene Ontology, GO_0010854)
Genes: GRM7

## alpha-1b adrenergic receptor binding
Interacting selectively and non-covalently with an alpha-1B adrenergic receptor. (Gene Ontology, GO_0031692)
Genes: ADRA2A, ARRB2

## udp-glucuronate decarboxylase activity
Catalysis of the reaction: H(+) + UDP-alpha-D-glucuronate = CO(2) + UDP-alpha-D-xylose. (Gene Ontology, GO_0048040)
Genes: UXS1

## ctd phosphatase activity
Catalysis of the reaction: phospho-(DNA-directed RNA polymerase) + H2O = (DNA-directed RNA polymerase) + phosphate. (Gene Ontology, GO_0008420)
Genes: CTDP1, CTDSP1, CTDSP2, PPM1M, RPAP2, SSU72

## adp-activated nucleotide receptor activity
Combining with adenosine and transmitting the signal to a heterotrimeric G-protein complex to initiate a change in cell activity, activated by ADP. (Gene Ontology, GO_0045032)
Genes: P2RY1

## amidophosphoribosyltransferase activity
Catalysis of the reaction: 5-phospho-beta-D-ribosylamine + L-glutamate + diphosphate = 5-phospho-alpha-D-ribose 1-diphosphate + L-glutamine + H(2)O. (Gene Ontology, GO_0004044)
Genes: PPAT

## molybdate ion transmembrane transporter activity
Catalysis of the transfer of molybdate (MoO4 2-) ions from one side of a membrane to the other. Molybdate is the bivalent anion derived from molybdic acid. (Gene Ontology, GO_0015098)
Genes: SLC61A1

## fad transmembrane transporter activity
Enables the directed movement of flavin-adenine dinucleotide (FAD) across a membrane into, out of or within a cell, or between cells. FAD forms the coenzyme of the prosthetic group of various flavoprotein oxidoreductase enzymes, in which it functions as an electron acceptor by being reversibly converted to its reduced form. (Gene Ontology, GO_0015230)
Genes: SLC25A17

## 8-hydroxy-dadp phosphatase activity
Catalysis of the reaction8-hydroxy-dADP + H2O = 8-hydroxy-dAMP + phosphate. (Gene Ontology, GO_0044717)
Genes: NUDT18

## nadp-retinol dehydrogenase activity
Catalysis of the reaction: all-trans-retinol + NADP+ = all-trans-retinal + NADPH + H+. (Gene Ontology, GO_0052650)
Genes: DHRS3, RDH10, RDH11, RDH8

## iodide transmembrane transporter activity
Catalysis of the transfer of iodide ions from one side of a membrane to the other. (Gene Ontology, GO_0015111)
Genes: SLC26A4, SLC5A5

## c-c chemokine binding
Interacting selectively and non-covalently with a C-C chemokine; C-C chemokines do not have an amino acid between the first two cysteines of the characteristic four-cysteine motif. (Gene Ontology, GO_0019957)
Genes: ACKR1, ACKR2, CCR1, CCR5, CCR7, ZFP36

## ligase inhibitor activity
Stops, prevents or reduces the activity of a ligase. (Gene Ontology, GO_0055104)
Genes: GLMN

## phosphorylase kinase regulator activity
Modulation of the activity of the enzyme phosphorylase kinase. (Gene Ontology, GO_0008607)
Genes: ELP3, ELP4, ELP1, PRKAG2

## creatine kinase activity
Catalysis of the reaction: ATP + creatine = N-phosphocreatine + ADP + 2 H(+). (Gene Ontology, GO_0004111)
Genes: CKB, CKM, CKMT2, MAP4K4

## arsenite transmembrane transporter activity
Catalysis of the transfer of arsenite from one side of a membrane to the other. (Gene Ontology, GO_0015105)
Genes: GET3

